autosomal recessive nonsyndromic deafness 68
Xenopus laevis, Alliance of Genome Resources disease annotations

An autosomal recessive nonsyndromic deafness that has material basis in mutation in the S1PR2 gene on chromosome 19p13.

Identifier: DOID:0110519
Synonyms: autosomal recessive deafness 68; AUTOSOMAL RECESSIVE NONSYNDROMIC HEARING LOSS 68; DFNB68; S1PR2-RELATED CONDITION
Parent terms: is a autosomal recessive nonsyndromic deafness
Evidence codes: IEA electronic annotation

Associated genes (2):
- s1pr2.L (sphingosine-1-phosphate receptor 2 L homeolog): implicated via orthology, IEA based on S1PR2 (Hsa)
- s1pr2.S (sphingosine-1-phosphate receptor 2 S homeolog): implicated via orthology, IEA based on S1PR2 (Hsa)
